Organism: Rattus norvegicus
Source: Rat Genome Database disease ontology annotations
Evidence codes: ISO sequence orthology; ISS sequence or structural similarity

Genes annotated directly (33):
- Tcn2 (transcobalamin 2): ISO from ClinVar PMID:16199547
- Hadhb (hydroxyacyl-CoA dehydrogenase trifunctional multienzyme complex subunit beta): ISO from ClinVar PMID:25741868
- Nlrc4 (NLR family, CARD domain containing 4): ISO from ClinVar PMID:25741868
- Fancc (FA complementation group C): ISO PMID:10627482; ISO PMID:9531583
- Tert (telomerase reverse transcriptase): ISO from ClinVar PMID:17785587
- F10 (coagulation factor X): ISO from ClinVar PMID:12028042
- Syp (synaptophysin): ISO from ClinVar PMID:25741868
- Rpl27a (ribosomal protein L27A): ISO from CTD PMID:21674502
- Zcchc8 (zinc finger CCHC-type containing 8): ISO from ClinVar PMID:25741868
- Unc13d (unc-13 homolog D): ISO from ClinVar PMID:14622600
- Ap3b1 (adaptor related protein complex 3 subunit beta 1): ISO from ClinVar PMID:25741868
- Ikzf1 (IKAROS family zinc finger 1): ISO from ClinVar PMID:28492532
- Lig4 (DNA ligase 4): ISO from ClinVar PMID:11779494
- Runx1 (RUNX family transcription factor 1): ISO from ClinVar PMID:30990344
- Rhog (ras homolog family member G): ISO from ClinVar PMID:9614181
- Mmadhc (metabolism of cobalamin associated D): ISO from ClinVar PMID:25741868
- Pola1 (DNA polymerase alpha 1, catalytic subunit): ISO from ClinVar PMID:25741868
- Ttr (transthyretin): ISO from ClinVar PMID:10211412
- Dkc1 (dyskerin pseudouridine synthase 1): ISO from ClinVar
- Nudt15 (nudix hydrolase 15): ISS from MouseDO
- Tmem67 (transmembrane protein 67): ISO from ClinVar PMID:19466712
- Kif5b (kinesin family member 5B): ISO from ClinVar
- Thpol1 (thrombopoietin like 1): ISO from ClinVar PMID:24085763
- Dnajc21 (DnaJ heat shock protein family (Hsp40) member C21): ISO from ClinVar PMID:25741868
- Mocos (molybdenum cofactor sulfurase): ISO from CTD PMID:29935280
- Mecom (MDS1 and EVI1 complex locus): ISO from ClinVar PMID:25741868; ISO from CTD PMID:27725143
- Csf3 (colony stimulating factor 3): ISO from CTD PMID:17505274
- Slc46a1 (solute carrier family 46 member 1): ISO from CTD PMID:21346251
- Epo (erythropoietin): ISO from CTD PMID:9051142
- Epas1 (endothelial PAS domain protein 1): ISO PMID:12750163
- Dhfr (dihydrofolate reductase): ISO from CTD PMID:21310276
- Ddx41 (DEAD-box helicase 41): ISO from ClinVar PMID:25741868
- Tspear (thrombospondin-type laminin G domain and EAR repeats): ISO from ClinVar PMID:22678063

Further genes annotated to more specific terms (10):
- Slx1b (SLX1 homolog B, structure-specific endonuclease subunit)
- Dnase2 (deoxyribonuclease 2, lysosomal)
- Itgb3 (integrin subunit beta 3)
- Slx4 (SLX4 structure-specific endonuclease subunit)
- Ace (angiotensin I converting enzyme)
- Dpp9 (dipeptidyl peptidase 9)
- Mthfr (methylenetetrahydrofolate reductase)
- Serpine1 (serpin family E member 1)
- Samd9 (sterile alpha motif domain containing 9)
- Samd9l (sterile alpha motif domain containing 9 like)

Disease: pancytopenia
An anemia that is characterized by a reduction in the number of red blood cells, white blood cells, and platelets.
Identifier: DOID:12450
Synonyms: pancytopenias
Parent terms: is a anemia; is a hematopoietic system disease
Child terms with annotated genes: Fanconi-like syndrome (2); Myelocerebellar Disorder (2); AUTOINFLAMMATORY-PANCYTOPENIA SYNDROME (1); Banti's Syndrome (4); Immunodeficiency 111 (1)
